Organism: Homo sapiens
Source: HGNC gene groups

Members (5):
- PYHIN1
- MNDA (myeloid cell nuclear differentiation antigen)
- PYHIN5P
- AIM2 (absent in melanoma 2)
- IFI16 (interferon gamma inducible protein 16)

Gene group: Pyrin and HIN domain family (PYHIN)
References: PMID:32027562, PMID:22871040.
Identifier: HGNC group 995
Parent terms: subgroup of Pyrin domain containing
